Organism: Homo sapiens
Source: Gene Ontology annotations
Aspect: cellular component
Evidence codes: IEA electronic annotation

Genes annotated directly (1):
- CCDC13 (coiled-coil domain containing 13): is active in, IEA

GO term: axonemal central pair
Part of the axoneme consisting of the inner two microtubule doublets of the 9+2 axoneme occurring in most motile cilia.
Identifier: GO:0097540
Synonyms: axonemal microtubule central pair; axoneme central pair; axoneme microtubule central pair
Parent terms: is a cellular anatomical structure; part of axonemal central apparatus
